Organism: Homo sapiens
Source: Harmonizome dataset GWAS Catalog SNP-Phenotype Associations
Set type: phenotype
Association: gene-phenotype associations by manual GWAS curation
Measurement: genetic association by data aggregation from genome-wide association and other genetic association studies

Genes (8):
C1QTNF7, PDE10A, SELPLG, PTBP1P, ERCC4, TOX2, LOC343052, LOC100506974

Gene list: Conduct disorder (symptom count)
Link: https://www.ebi.ac.uk/gwas/search?query=Conduct disorder (symptom count)
